Organism: Homo sapiens
Source: Enrichr library HuBMAP ASCTplusB augmented 2022
Set type: marker genes of a cell type
Resource: https://hubmapconsortium.github.io/ccf-asct-reporter/

Genes (101):
- TRGC2 (T cell receptor gamma constant 2)
- SLC25A3P1 (solute carrier family 25 member 3 pseudogene 1)
- TNXA (tenascin XA (pseudogene))
- CD244 (CD244 molecule)
- FGR (FGR proto-oncogene, Src family tyrosine kinase)
- KCNK17 (potassium two pore domain channel subfamily K member 17)
- SLC28A1 (solute carrier family 28 member 1)
- CBLN4 (cerebellin 4 precursor)
- PLA2G2A (phospholipase A2 group IIA)
- CYP4F25P (cytochrome P450 family 4 subfamily F member 25, pseudogene)
- TPSAB1 (tryptase alpha/beta 1)
- PRSS30P (serine protease 30, pseudogene)
- PIK3R5 (phosphoinositide-3-kinase regulatory subunit 5)
- DCAF12L2 (DDB1 and CUL4 associated factor 12 like 2)
- GIMAP8 (GTPase, IMAP family member 8)
- CD1C (CD1c molecule)
- CD300LF (CD300 molecule like family member f)
- GPIHBP1 (glycosylphosphatidylinositol anchored high density lipoprotein binding protein 1)
- GZMB (granzyme B)
- IGLC3 (immunoglobulin lambda constant 3 (Kern-Oz+ marker))
- TNNT3 (troponin T3, fast skeletal type)
- DIO3 (iodothyronine deiodinase 3)
- DMRTC1B (DMRT like family C1B)
- EFS (embryonal Fyn-associated substrate)
- ZNF831 (zinc finger protein 831)
- RP11-478C6.6
- LGALS12 (galectin 12)
- CD3D (CD3 delta subunit of T-cell receptor complex)
- PRSS42P (serine protease 42, pseudogene)
- GZMA (granzyme A)
- TRGC1 (T cell receptor gamma constant 1)
- SH2D3C (SH2 domain containing 3C)
- HDC (histidine decarboxylase)
- TNNI2 (troponin I2, fast skeletal type)
- MLC1 (modulator of VRAC current 1)
- IGHG1 (immunoglobulin heavy constant gamma 1 (G1m marker))
- BIN2 (bridging integrator 2)
- PLA1A (phospholipase A1 member A)
- CEACAM4 (CEA cell adhesion molecule 4)
- PHF21B (PHD finger protein 21B)
- GATA5 (GATA binding protein 5)
- CX3CR1 (C-X3-C motif chemokine receptor 1)
- GLT1D1 (glycosyltransferase 1 domain containing 1)
- NKG7 (natural killer cell granule protein 7)
- ACR (acrosin)
- CBFA2T3 (CBFA2/RUNX1 partner transcriptional co-repressor 3)
- TRBC1 (T cell receptor beta constant 1)
- CCL21 (C-C motif chemokine ligand 21)
- CD8B (CD8 subunit beta)
- IGHG4 (immunoglobulin heavy constant gamma 4 (G4m marker))
- SASH3 (SAM and SH3 domain containing 3)
- TRDC (T cell receptor delta constant)
- NHERF4 (NHERF family PDZ scaffold protein 4)
- SPI1 (Spi-1 proto-oncogene)
- CCL4L2 (C-C motif chemokine ligand 4 like 2)
- LRRC3B (leucine rich repeat containing 3B)
- CCR2 (C-C motif chemokine receptor 2)
- ADGRG3 (adhesion G protein-coupled receptor G3)
- RHOXF1 (Rhox homeobox family member 1)
- C1QB (complement C1q B chain)
- ASGR2 (asialoglycoprotein receptor 2)
- PRF1 (perforin 1)
- GZMK (granzyme K)
- CLEC10A (C-type lectin domain containing 10A)
- NAPSB (napsin B aspartic peptidase (pseudogene))
- TYROBP (transmembrane immune signaling adaptor TYROBP)
- FMO2 (flavin containing dimethylaniline monoxygenase 2)
- CEACAM21 (CEA cell adhesion molecule 21)
- HPGDS (hematopoietic prostaglandin D synthase)
- CLEC4F (C-type lectin domain family 4 member F)
- VSIG4 (V-set and immunoglobulin domain containing 4)
- BCL11B (BCL11 transcription factor B)
- CD48 (CD48 molecule)
- MROH5 (maestro heat like repeat family member 5 (gene/pseudogene))
- LTA (lymphotoxin alpha)
- ADH1A (alcohol dehydrogenase 1A (class I), alpha polypeptide)
- LY86 (lymphocyte antigen 86)
- MEOX2 (mesenchyme homeobox 2)
- MYOM2 (myomesin 2)
- CA4 (carbonic anhydrase 4)
- FCGR3A (Fc gamma receptor IIIa)
- CD247 (CD247 molecule)
- CD79B (CD79b molecule)
- NCF4 (neutrophil cytosolic factor 4)
- SLC1A7 (solute carrier family 1 member 7)
- NCF1B (neutrophil cytosolic factor 1B (pseudogene))
- LCN10 (lipocalin 10)
- CD3E (CD3 epsilon subunit of T-cell receptor complex)
- GZMH (granzyme H)
- ADORA3 (adenosine A3 receptor)
- TREM2 (triggering receptor expressed on myeloid cells 2)
- TAFA5 (TAFA chemokine like family member 5)
- CCR5 (C-C motif chemokine receptor 5)
- TRBC2 (T cell receptor beta constant 2)
- LRCOL1 (leucine rich colipase like 1)
- FCER1A (Fc epsilon receptor Ia)
- CCL15-CCL14 (CCL15-CCL14 readthrough (NMD candidate))
- TSKS (testis specific serine kinase substrate)
- CD300A (CD300a molecule)
- ECRG4 (ECRG4 augurin precursor)
- TSPEAR (thrombospondin type laminin G domain and EAR repeats)

Gene list: CD8+ T-cells - Fallopian Tube
